Gene list: GOMF_ESTROGEN_2_HYDROXYLASE_ACTIVITY
Species: Mus musculus
Database: MSigDB 2026.2.Mm, GO molecular function
Description: estrogen 2-hydroxylase activity
Exact source: GO:0101021

Members (21):
Cyp19a1, Cyp1a1, Cyp1a2, Cyp1b1, Cyp2b10, Cyp2b13, Cyp2b19, Cyp2b23, Cyp2b9, Cyp2c29, Cyp2c37, Cyp2c38, Cyp2c39, Cyp2c50, Cyp3a11, Cyp3a13, Cyp3a16, Cyp3a25, Cyp3a41a, Cyp3a44, Cyp3a59
